RP11-214O1.2
Homo sapiens, miEAA, NPInter mature

microRNAs (2):
- hsa-miR-223-3p
- hsa-miR-532-3p
